Gene list: mmu-miR-149-5p
Species: Mus musculus
Database: Enrichr library miRTarBase 2017
Set type: experimentally supported targets of a microRNA
Resource: http://mirtarbase.mbc.nctu.edu.tw/

Genes (409):
Tex264, Cemip2, Cpox, Slc7a1, Crkl, Lrrc58, Lfng, Entpd7, Rab3gap1, Ttc3, Syt2, Nptx1, Sf3b3, Nell2, Ywhab, Zkscan1, Ablim1, Slc30a7, Nptn, Elf2, Tmem109, Ark2c, Slc30a4, Macrod2, Bach1,
Rfx5, Il1rap, Trp53inp2, Sez6, Vldlr, Kcnj16, Ptpn4, Acvr1b, Ptpn5, Epb41l1, Lmbrd1, Igfbp7, Cxcl12, Asxl2, Braf, Synj1, Cdk19, Trank1, Cog3, Coa3, Bsdc1, Celf5, Ppp1r2, Mmp17, Slc6a6,
Gnao1, Rnf169, Ybx1, Uba2, Inpp5b, 2510039O18Rik, Elovl2, Rdx, Nhsl1, Cntn1, Atad3a, Coq8b, Emc10, Btd, Timp3, Camta1, Txnip, Usp10, Trib2, Dab2ip, Susd6, Gng7, Ccser2, Grm1, Irak1,
Gpc1, Tnks, Rnf24, Rapgef4, Efcab14, Ugcg, Elmo1, Gprc5b, Elovl5, Slc6a8, Hip1, Rab14, Adcy1, Rragc, Adsl, ZNF605, Ubr4, Rap2a, Ahcyl1, Slc15a4, Camk1g, Mdm4, Cant1, Atg5, Plekhh2,
Luc7l3, Epha4, Stam2, Dusp16, Aagab, Reep4, Stk38, Unc5b, Zcchc24, Sec14l1, Kcnk6, Opcml, Bcas3, Gria3, Slc24a3, Ccdc43, Efna5, Rsbn1, Tef, Map3k7, Atad2, Ank2, Tpp1, Slc6a17, Plekha2,
Ppp1r1a, Abitram, Fam234b, Slc43a2, Igfbp5, Axl, Cbln1, Slc39a3, Niban1, Nmnat2, Bahcc1, Gtf2i, Scn1a, Zbtb4, Htr5a, Arhgef10, Mfrp, Ptpn11, Elfn1, Slc22a23, Adarb1, Otud7b, Sptbn2, Trak2, Zbtb9,
Antxr1, Arid4b, Gabrb2, Reep1, Tmem8b, Rnf144a, Ikbkg, Slc44a2, Fem1b, Csnk1a1, Rad51c, Sart1, Smad7, Zer1, Sik3, Zfp280d, Ube2i, Fbxl16, Bicd2, Ppp2r2c, Ralgapa2, Prickle2, Papola, Neto2, Tns4,
Krabd3, Zzz3, Fktn, Dgcr2, Mtch1, Acot11, Fam219a, Arl5a, Plec, Gria1, Ddx3x, Tmem127, Kifap3, KIAA1614, R3hdm1, Pigq, Nav1, Nfix, Ric3, Per2, ZNF251, Rap1gap2, Wwtr1, Hnrnpa1, Nf1,
Pnkd, Slc37a3, Mmp15, Itpa, Tmbim6, Sdcbp, Hecw1, Ipcef1, Cdk13, Calr, Sash1, Tmem135, Cbx5, Tbc1d20, Zcchc4, Ulk1, Setd7, Paqr4, Lpin1, Syt11, Gprc5c, Ska3, Tnrc6b, Pofut1, Ecd,
Zfp354c, Mylip, Zyg11b, Dhcr24, Adamts16, Pdgfrb, Mob1a, Tinf2, Ptpn12, Pde7b, Lhx1, Clp1, Cbx1, C16ORF91, Brap, Nol10, Mbp, Nfia, Scamp5, Zfp445, Iws1, Ttyh3, Prkab1, Shisa6, Kif1b,
Fkbp1b, Plxna2, Clmp, Sdc3, Efr3b, Gphr, Astn1, Gab1, Dbx2, Eeig2, Rhbdd2, Vamp2, Fabp7, Syt6, Thsd4, Prnp, Kcnj3, Pafah1b2, Caln1, Tomm70a, Art4, Prdm16, Naa40, Dpy19l3, Med10,
Zbtb39, Tnrc6a, Prrc2b, Ywhag, Eif5a, Map3k14, Ube2n, Mecp2, Wnk1, Polr3f, Capns1, Scn8a, Zdhhc3, Pno1, Aicda, Tspan7, Mid2, Zkscan8, Plpp3, Twsg1, Kit, Arc, Eeig1, Phka1, Myo10,
Septin8, Csdc2, Cnot6, Slc1a1, Rgp1, Sema4a, Sestd1, Rictor, Ptprd, SLC35E2B, Scn4b, Ago1, Atrn, Cyrib, Usp48, Fnbp1, Mvb12b, Pccb, Tmtc1, Tcta, Edem2, Rcc2, Pea15a, Kcnj10, Sertad2,
Hic2, Gpr68, Furin, Git2, Il6st, Ip6k1, Bptf, Mapk9, Dpp8, Tmod2, Gramd1b, Ncoa5, Wdr1, Med26, B3galt5, Gpr17, Cds2, Ifngr2, Sppl2a, Soat1, Frem2, Nr1d2, Gxylt1, Cadm2, Aldoc,
Add3, Akt1, C5ORF22, C3ORF58, Hspg2, Ptgfrn, Il5ra, Nkrf, Kansl3, Mtmr12, Cdadc1, Nlgn3, Dazap2, Entpd6, Flrt1, Reck, Aldh9a1, N4bp1, Mpp7, Nrep, Lpcat1, Ddit4, Crtc1, Ntrk2, Atp2a2,
Fut9, Zmat3, Camk2g, Hmg20a, Usf3, Cxadr, Ctnnd1, Osbpl8, Cep95, Slc10a4, Klf7, St8sia3, Sema4g, Lmf2, METTL2A, Fem1c, Spred3, Mapkap1, Ephb3, Poglut1, Cul1, Zbtb41, Zfyve27, Vat1, Lmtk2,
Snx27, Nt5dc3, Ksr2, Ssbp2, Nedd4l, Itsn1, Rab6b, Cdr2l, Kcnc1
